Organism: Drosophila melanogaster
Source: Gene Ontology annotations
Aspect: biological process
Evidence codes: IBA biological aspect of ancestor; IEA electronic annotation

Genes annotated directly (3):
- hrg (hiiragi): involved in, IEA
- Trf4-1 (Topoisomerase related function 4-1): involved in, IBA
- Trf4-2 (Topoisomerase related function 4-2): involved in, IBA

Further genes annotated to more specific terms (68):
- angel (angel)
- asun (asunder)
- cbc (crowded by cid)
- Cdk8 (Cyclin-dependent kinase 8)
- CG10909 (uncharacterized protein)
- CG12877 (uncharacterized protein)
- CG15160 (uncharacterized protein)
- CG15570 (uncharacterized protein)
- CG16790 (uncharacterized protein)
- CG2100 (uncharacterized protein)
- CG31759 (uncharacterized protein)
- CG4611 (uncharacterized protein)
- CG9018 (uncharacterized protein)
- Clp (Clipper)
- Cpsf100 (Cleavage and polyadenylation specificity factor 100)
- Cpsf160 (Cleavage and polyadenylation specificity factor 160)
- Cpsf5 (Cleavage and polyadenylation specific factor 5)
- Cpsf6 (Cleavage and polyadenylation specific factor 6)
- Cpsf73 (Cleavage and polyadenylation specificity factor 73)
- Csl4 (Csl4)
- CstF50 (Cleavage stimulation factor 50 kD subunit)
- CstF64 (Cleavage stimulation factor 64 kD subunit)
- CycC (Cyclin C)
- defl (deflated)
- Dis3 (Dis3)
- Fib (Fibrillarin)
- Fip1 (Factor interacting with poly(A) polymerase 1)
- FLASH (FLICE-associated huge protein)
- Gld2 (GLD2 poly(A) polymerase)
- IntS1 (Integrator 1)
- IntS11 (Integrator 11)
- IntS12 (Integrator 12)
- IntS14 (Integrator 14)
- IntS2 (Integrator 2)
- IntS4 (Integrator 4)
- IntS6 (Integrator 6)
- IntS8 (Integrator 8)
- IntS9 (Integrator 9)
- Lsm10 (Lsm10)
- Lsm11 (Lsm11)
- MTPAP (mitochondrial poly(A) polymerase)
- Mtr3 (Mtr3)
- Nbr (Nibbler)
- Nop60B (Nucleolar protein at 60B)
- omd (oocyte maintenance defects)
- Pabp2 (Pabp2)
- Pcf11 (Pcf11 cleavage and polyadenylation factor subunit)
- PNPase (Polynucleotide phosphorylase)
- prage (prage)
- Rexo5 (RNA exonuclease 5)
- RNaseZ (Ribonuclease Z)
- RpS21 (Ribosomal protein S21)
- Rrp4 (Rrp4)
- Rrp40
- Rrp42 (Rrp42)
- Rrp45 (Rrp45)
- Rrp46 (Rrp46)
- Rrp6 (Rrp6)
- Ski6 (Ski6)
- Slbp (Stem-loop binding protein)
- Snp (Snipper)
- snRNA:U7 (small nuclear RNA U7)
- Ssu72 (Ssu72 CTD phosphatase)
- su(f) (suppressor of forked)
- Suv3 (Suv3 helicase)
- Sym (Symplekin)
- Wdr33 (WD repeat domain 33)
- wisp (wispy)

GO term: RNA 3'-end processing
Any process involved in forming the mature 3' end of an RNA molecule.
Identifier: GO:0031123
Synonyms: RNA 3' end processing
Parent terms: is a RNA processing
Child terms with annotated genes: mitochondrial RNA 3'-end processing (7); mRNA 3'-end processing (29); rRNA 3'-end processing (11); sno(s)RNA 3'-end processing (10); snRNA 3'-end processing (24); tRNA 3'-end processing (3); regulatory ncRNA 3'-end processing (1); co-transcriptional RNA 3'-end processing, cleavage and polyadenylation pathway (7)
